Organism: Drosophila melanogaster
Source: Alliance of Genome Resources disease annotations
Evidence codes: IEA electronic annotation

Associated genes (5):
- RhoGAP5A (Rho GTPase activating protein at 5A): implicated via orthology, IEA based on Chn1 (Mmu), chn1 (Dre)
- maf-S (maf-S): implicated via orthology, IEA based on Mafb (Mmu)
- tj (traffic jam): implicated via orthology, IEA based on Mafb (Mmu)
- salr (spalt-related): implicated via orthology, IEA based on SALL4 (Hsa)
- salm (spalt major): implicated via orthology, IEA based on SALL4 (Hsa)

Further genes annotated to more specific terms (1):
- slp1 (sloppy paired 1)

Disease: Duane retraction syndrome
A strabismus characterized by a failure of cranial nerve VI (the abducens nerve) to develop normally, resulting in restriction or absence of abduction, adduction, or both, and narrowing of the palpebral fissure and retraction of the globe on attempted adduction.
Identifier: DOID:12557
Synonyms: acrorenoocular syndrome; acrorenoocular syndromes; co-contractive retraction syndrome; co-contractive retraction syndromes; DRS; Duane's syndrome
Parent terms: is a syndrome; is a strabismus; is a Hereditary Eye Diseases
Child terms with annotated genes: Duane retraction syndrome 2 (1); Duane retraction syndrome 3 (1); blepharophimosis, ptosis, and epicanthus inversus syndrome (1)
